ZC3H11A
Homo sapiens, Harmonizome dataset Pathway Commons Protein-Protein Interactions

zinc finger CCCH-type containing 11A.  (NCBI Entrez Gene Database, 9877)

Link: http://www.ncbi.nlm.nih.gov/gene/9877
Set type: interacting protein
Association: protein-protein associations from low-throughput or high-throughput protein-protein interaction data
Measurement: association by data aggregation

Genes (595):
GATAD2B PCLAF KIFC1 U2SURP DHX15 MYBBP1A HNRNPH2 PPIF SLC25A3 HDLBP CCDC86 CHCHD1 RBMS1 ITGB1 FASTKD2 RRP12 RPS3 TMEM109 RPL19 NOP9 MAGOHB UFL1 LBR LIN28A MRPS27
MATR3 RPL17 MRPS31 SF3B4 RPS28 SF3B5 MCM5 RNF169 DDX5 DDRGK1 POLG NUMA1 SRSF12 CCT8 NOP14 YBX3 NCAPD3 AIMP2 NOP2 UTP14A DDX18 RNF168 MSH6 RPL6 CTNNB1
AKAP8 GPAM HNRNPDL RPS25 TUBA1B SF3B2 SNW1 ZCCHC3 TRMT6 SGPL1 RPL8 RPS2 ESF1 SNRPC TCP1 CRNKL1 DHX9 POLR2E TRMT112 KCTD12 RPS11 INTS3 LRPPRC RPS26 KPNB1
PRPF6 DAZAP1 ATP5PB FUBP3 RPS23 CDC42 PTRH2 POLR1A FYTTD1 FGFBP1 GTF3C1 DAP3 DDB1 CSDE1 POLR1G ILF3 EIF2S1 ATAD3A NPLOC4 PHF5A TARDBP SNX3 SLC25A6 RPL26 EWSR1
RPL13 SNRPE XRN2 DDX56 ALPI RPL24 PLK1 PGAP1 PLAA CSTF3 H3-4 CDK2 MYO1B SNRPD3 RPL7 NDUFA7 UBA52 SF1 SFMBT1 RPS12 RPL10 PQBP1 HNRNPU MARK2 CCT7
RPL15 CPSF7 RPL31 RBM27 CAVIN3 DDX47 DDX6 CDK1 PRPF3 AFG3L2 RPL32 MYO6 PNN SERPINH1 DDX1 NCAPG PRRC2C ZNF300 MKI67 EIF3D SND1 CWC22 RBM3 FXR1 EIF3E
CHTOP MTDH BYSL SRSF10 RPL4 XRCC5 GPD2 INTS6 STT3A EIF3C RBBP4 IGF2BP3 MRPL48 ASPH SRRM1 SUN2 PRP4K RPL21 RPL7A NSUN2 RPL27A KDM1A EEF1G TXLNG HSPA1B
BCLAF1 H2AC7 CCAR1 H1-1 IFI16 ALB ACADS RPLP1 ADAR SUGP1 E2F3 GRWD1 SF3B1 L3MBTL3 RAPGEF4 SRSF8 SLTM DDX39A ADGRF5 RBSN POLR2C SEC61A1 SRPRB GTF2I EIF3K
DDX50 SON NAT10 SNRPD1 RNPS1 RBM26 LRRC59 MOGS SNRPA1 CHLSN H1-10 IMMT ECPAS SNRPB2 MRPL9 CEBPZ FUBP1 SHOC2 HADHB TFRC ZC3H13 AQR HNRNPUL2 POP1 AGBL1
HADHA EPRS1 AIFM1 RPS7 CTPS1 SART1 RPL23A POLR2I HNRNPC EIF3F PNPLA6 MRPL53 USP39 DHX16 RBM14 LARP4 POLD1 ANXA2 NOTCH3 ZNHIT6 PGAM5 PABPC1 DARS1 RPS9 SOD2
MRPS18B POLR1C SYNCRIP SF3B3 SF3A1 HNRNPL VIM RPS27 PUS1 CPSF6 SIN3A RPS4X POLR3D SRSF3 NUCLEOLIN IMPA1 NELFE MRPS16 CDK2AP1 HACD3 UBC HSPA9 FUS PRPF19 IMP3
NUP205 NDUFA2 RBM39 U2AF2 SLIRP CCT5 QARS EXOSC4 RFC1 DPY30 EIF3M RPS29 MRPS28 RPL35 CCT4 PABPN1 GEMIN5 CCT6A NOLC1 PRPF4 EIF3I RPL22 MICU1 ATP5F1D SRP19
KRT14 SP1 MSH2 CCT2 AGPAT5 MRM1 SNRNP200 ACIN1 SOX15 NOA1 DHX33 POLR2B PLOD1 IQGAP1 RPS15A EIF6 HLTF RAB13 RPLP2 RPSA MARS1 TUBB RHOT1 EIF3H BMI1
MRPS7 SNRPB IMPDH2 SLC25A4 EIF3L SUMO1 TJP1 SLC16A3 ZBTB33 ZC3HAV1 PRPF8 DDX41 TNXB LMNA TECR SNRNP40 ATP5F1C PKP3 SNRPD2 H4C6 RPL27 ZNF148 TRA2A HNRNPA1 TRMT61A
CCT3 NOP16 RBMX DKC1 EXOSC6 MCM4 RPL38 CTNNA1 GNL3 SNRNP70 SRRM2 DDOST WRN SRSF2 ME2 DDX21 HNRNPK RPL5 SMPD4 TFB2M EIF4A3 RHOT2 HNRNPF FBL TMEM33
DOCK8 SRSF6 SLC1A3 TPR MYO1C ELAVL1 MLH1 HDAC9 RBM17 HNRNPD CPSF2 CASC3 SRSF9 EEF1A1 NDUFS1 EMG1 KARS1 EIF2S3 KHSRP SRSF1 GTPBP2 DRG1 DDX54 HSPA6 TPX2
SRSF7 RPS14 MRPS14 RPS27L ZFP91 CDC5L KRT1 KHDRBS1 LARP1 SRP9 EXOSC5 MTREX HNRNPAB RPL3 TCERG1 PRKDC RTRAF PPP1CA TUBA4A MRPS2 RNF4 H1-5 ZC3H15 HSD17B4 DHCR7
CAVIN1 SLC25A5 HSPA8 RPS15 SCAF1 PTCD3 CHAMP1 EIF3G STRAP NOP53 CWC15 RPS17 SRP14 NOC3L CCDC9 NOC2L NUP93 RPL23 C1QBP AHCTF1 SAP18 EFTUD2 THRAP3 KPNA2 PWP2
PRMT1 IGF2BP2 NPM1 ERH DDX17 TAF15 RPL18 H2AC1 RTCA XAB2 RPL26L1 PLRG1 XRCC6 SSRP1 PPIE FIP1L1 HNRNPA0 POLR2A FAM120A RB1 HNRNPH1 USP7 SLC25A10 PMM1 MTFMT
AKAP1 DHX8 UTP3 INTS5 SNU13 RALY BCAS2 PES1 PPP1R10 CIRBP YBX1 DDX23 SIRT7 TRRAP TOX4 HNRNPA2B1 HNRNPR ATP5PD BEND3 RPS8 RARS1 DDX39B RSL1D1 HNRNPA3 NUDT21
RPN1 TRIM23 EEF1D PYCR3 RPS6 RBM42 MRPL12 EIF4B PPIB EIF3B RPS3A RCC1 RTCB SLC3A2 SMC3 SCD RRS1 CAPRIN1 ZBED4 EIF4G1 THBS1 ALYREF NONO ILF2 PYM1
MCM3 USP10 MRPS34 SUMO2 ENOX2 SFPQ SERBP1 PCLO TRIM28 MTHFD1 HSPA5 KRT9 HNRNPM TOP1 SARNP RPL13A FAR1 ZC3H4 TSR1 ZC3H14 EIF4H ZFR NOP56 MRPS35 CDC40
G3BP2 ATP1A1 SRPRA EIF3A YTHDC1 CPT1A PCBP1 SMARCA1 TCF7L2 SRSF4 KRT16 NUP98 CPSF1 HELLS RPS18 RPL28 ATP2A2 IRF2BPL MRPS9 MAGOH EEF1B2 LARS1 RPS24 DDX3X PARP1
ACOT9 KAT2A CLASP1 FMR1 RPS13 H2BC7 IARS1 H1-2 RPS10 RBM8A SLC2A1 TRA2B G3BP1 DDX27 CKAP4 INTS12 UBA2 RBM22 AIMP1 SLC27A4
